Albuminuria
Homo sapiens, Enrichr library PhenGenI Association 2021

Set type: genes mapped to variants associated with a trait
Resource: https://www.ncbi.nlm.nih.gov/gap/phegeni

Genes (85):
DISC1, FGD4, MICU3, LINC01179, RAD54B, LINC00709, ZFAT, LRRC4C, ABCD1P4, ERICH5, MALRD1, HS6ST3, FSBP, GTF3AP6, FGF20, LINC00992, GTF3AP4, KCND2, EFHC1, LOC152225, GLI3, MTND2P7, RPS3AP9, PTPRK, OR7H2P,
TLL1, ADAM23, NPAS3, NPY2R, RNA5SP299, RBM46, PYURF, CADM1, MIR4422, CEP162, DPP4, RPH3A, GOT2P1, LOC284825, LINC01548, DOK5, CENPC, MRPL49P2, DSTNP5, CCSER1, RPL35AP15, R3HDM2P1, NXPE2, RNA5SP73, MESTP2,
CLEC1B, ELL2P2, SFRP2, DCHS2, OLIG1, HERC3, DECR1, ICOS, RPS23P3, TSNAX-DISC1, PABPC1P9, SSBP2, RPL36AP10, SLC35F3, TYW3, MRAP2, CDKAL1, EPS15L1, SNORA72, ANXA2, LHX8, LRMDA, SETP7, MREG, LMO4,
CUBN, CCDC137P1, ABTB3, SMIM23, SLC35F4, SPAG16, LINC00870, FGF18, EIF3A, SLC44A3-AS1
